THAP1 (THAP domain containing 1)
Homo sapiens, ChEA3 tissue library, retina

Content: genes co-expressed with the factor in samples of this tissue

Co-expressed genes (300):
DNAJC25, PRPF18, UTP23, CDC40, ZCCHC10, POLR2K, ASNSD1, BCAS2, ZBED8L, ARL14EP, SREK1IP1, DCUN1D1, RBM18, SPRYD7, SNRNP27, CDC26, MED19, AK6, CWC22, DPH3, RP9P, FBXO8, ATG4C, WBP4, CBLL1,
CNOT7, PCGF1, TTF1, TRMT10A, ZNF883, EEF1AKMT1, DIMT1, RP11-80H18.3, ZNF879, TRMT10C, NUP58, UBE2V2, RAB5A, TRAPPC13, UBE2B, CDC37L1, KDM4D, TAF3, POLR3GL, ARB2A, LSM6, TRIM23, DCK, BRMS1L, IKZF5,
SMNDC1, RBAK, MIPEPP3, LZIC, XPA, DDX20, INTS12, BPGM, TMEM126A, FARSB, PINX1, GIN1, METTL18, TMEM242, GOLGA7, GTF2B, EAF2, SHLD3, BMI1, FAF2, ZNF79, PPID, PCNP, THOC7, IFT57,
CCDC121, ORMDL1, SLC35E1P1, RAB33B, COPS8, CUTC, TSLIG2, RTN4IP1, NR1D2, RAB11FIP2, DARS1, C3orf38, MAK16, PEX3, DYRK2, ZUP1, ALKBH3, CGRRF1, PPP1R8, TRBV26OR9-2, CFAP96, API5, TBP, CDKN2AIP, RP11-467H10.1,
C10orf88, CNBP, MB21D2, PUS3, STRAP, CTR9, YEATS4, SPATA4, FAM218A, GNPDA2, IL17D, MKRN2, PABIR1, RWDD1, ZNF34, OPA1, MOB4, ZNF398, SEC24B, CFAP418, SOCS4, PIH1D2, PDHX, CARNMT1, CHCHD4,
UBE2K, CDADC1, RP4-756H11.5, ZNF165, MRPS31P4, TMEM70, NSUN3, GPN3, CUL1, MED7, ACBD3, PHAX, CUL3, TSG101, ROPN1L, ZNF654, PRDM4, MSL3B, DDX50, TATDN3, TGS1, KPNA3, HSPA14, PCDHA11, CCDC59,
RFXAP, RBM27, DCP1B, RPL5P30, DEMA1, CRIPT, C9orf40, HELQ, WBP11, FNDC3A, INTS13, SFR1, ASF1A, RASA2, RP11-777F6.3, LEMD3, DCUN1D4, ZNF214, WASL, TOMM70, WAC, XPO4, C2orf69, NUP54, PTENP1,
METTL14, PURB, IPMK, COQ3, TOR2A, PDCL, ENOPH1, DCLRE1A, RPS4XP16, SLU7, PP2D1, PDCL3, ABHD13, UQCC6, STAU2, GGPS1, NSL1, BLZF1, AC006978.6, MACO1, FBXO33, SPTY2D1, HSF2, LYAR, PKMP3,
NEK4, FBXW11, MBD4, ZRSR2P1, ADO, SPAG8, LYPLA1, MTERF3, MED27, CUL5, UBE2D1, DUS4L, KIF5B, NAA35, COMMD8, ZNF12, CDK8, THAP9, SAMTOR, DSTNP2, TP53BP2, DNAJC28, UBE2D3, EIF5, IFT70B,
ZBTB6, ZNF143, SLC30A5, HOMER1, LIN54, OSBPL11, CEBPZ, RANBP9, ANKRD39, CYCS, ZNF721, FGFR1OP2, KBTBD3, LYSET, PPP6R3, MTFR1, RP11-12J10.3, WDR53, UCHL5, NUFIP1, CWC27, PPP2CA, UBA3, PWWP2A, ELP3,
UNC5CL, EBAG9, TRAM1L1, GXYLT1P6, COPS4, CMC1, ETAA1, ZC3H15, FAM8A1, RNF6, NMD3, FAM220A, OXNAD1, ZNF518B, PLGRKT, FEM1C, TRAF6, IFT88, SNX16, ARMC8, AC069282.6, ZNF510, FIP1L1, TBCC, CCT6A2P,
TMEM244, PPP1CC, CCDC150P1, C11orf98, ARFIP1, LYSMD3, GON7, ZHX1-C8orf76, RANBP6, SASS6, ARL5A, UBA5, C4orf33, SUCLA2, ZKSCAN8P1, TBC1D23, RNF11, AC087350.1, SHOC2, ANKRA2, MTMR6, CRY1, CWF19L2, TCEA1, FYTTD1
